HP_NEOPLASM_OF_FATTY_TISSUE
Homo sapiens, MSigDB 2026.2.Hs, Human Phenotype Ontology

Neoplasm of fatty tissue. A tumor (abnormal growth of tissue) of adipose tissue. [https://orcid.org/0009-0006-4530-3154]

Exact source: HP:0200013

Members (55):
ABCC6 AKT1 ALDH3A2 ALX1 ALX3 AP2S1 APC BMPR1A CDC73 CDKN1B CDKN2B COQ6 ENPP1 FGFR1 FLCN FUZ GNA11 HEPACAM HOXA13 KCTD1 KRAS LEMD3 LZTR1 MAD1L1 MEN1
MFN2 MNX1 MSTO1 MT-ND5 MT-RNR1 MT-TF MT-TH MT-TK MT-TL1 MT-TP MT-TQ MT-TS1 MT-TS2 NF1 NF2 PIK3CA PPP2R5C PRDM10 PTEN RNU5B-1 RPL10 SMARCB1 SPRED1 TAF1 TBXT
TRAPPC14 VANGL1 VANGL2 ZRSR2 ZSWIM6
